Disease: developmental and epileptic encephalopathy 52
Species: Homo sapiens
Database: Rat Genome Database disease ontology annotations
Description: A developmental and epileptic encephalopathy characterized by infantile onset of refractory seizures and global neurological development delay, and intellectual disability that has material basis in homozygous or compound heterozygous mutation in the SCN1B gene on chromosome 19q13.
Identifier: DOID:0080455
Synonyms: DEE52; early infantile epileptic encephalopathy 52; EIEE52
Parent terms: is a early infantile epileptic encephalopathy; is a autosomal recessive disease; is a developmental and epileptic encephalopathy
Evidence codes: IAGP association of genotype and phenotype

Genes annotated directly (2):
- SCN1B (sodium voltage-gated channel beta subunit 1): IAGP from ClinVar; IAGP from OMIM; IAGP from ClinVar PMID:16199547; 7 more
- CACNA1A (calcium voltage-gated channel subunit alpha1 A): IAGP from ClinVar PMID:11439943; IAGP from ClinVar PMID:18597946; IAGP from ClinVar PMID:18940563; 3 more
